SR321
Homo sapiens, Probes & Drugs

Targets (7):
- DDR1 (discoidin domain receptor tyrosine kinase 1): cellular pActivity 4.89
- DDR2 (discoidin domain receptor tyrosine kinase 2): biochemical pActivity 6.66; cellular pActivity 6.66
- MAP3K2 (mitogen-activated protein kinase kinase kinase 2): cellular pActivity 5.24
- MAP3K20 (mitogen-activated protein kinase kinase kinase 20): biochemical pActivity 5.24
- MAPK11 (mitogen-activated protein kinase 11): biochemical pActivity 4.96; cellular pActivity 4.96
- MAPK14 (mitogen-activated protein kinase 14): biochemical pActivity 4.89; cellular pActivity 4.89
- TMEM97 (transmembrane protein 97): biochemical pActivity 5.54
